# Nab2 (Ngfi-A binding protein 2)

Organism: Mus musculus
Source: TFLink, small- and large-scale evidence

Targets (4):
Egr2, Id2, Id4, Tnfsf10
